Organism: Caenorhabditis elegans
Source: WormEnrichr library Anatomic Associations WormBase 2018
Set type: genes associated with an anatomical structure

Genes (17):
ace-1, egl-5, etr-1, gsa-1, itr-1, lev-11, plc-3, plx-1, smp-1, tni-3, unc-103, unc-38, unc-43, unc-45, unc-53, unc-55, unc-63

Set: spicule retractor muscle(WBbt:0005827)
